Pathway: Inositol Phosphate Metabolism
Species: Rattus norvegicus
Database: PathWhiz, Enrichment Map gene sets
Identifier: PW002495
Note: members projected from human orthologs

Genes (1):
Impa1
